Organism: Drosophila melanogaster
Source: FlyBase phenotype annotations (phenotypic class, or the anatomical structure affected)

Genes whose perturbation gives this phenotype (19):
- abd-A: abd-A<M3> PMID:2575516; abd-A<hs.PS> (ectopic) PMID:10737765; abd-A<M1> PMID:7918101; 7 more
- Abd-B: Abd-B<M8> PMID:7918101
- CycA (Cyclin A): CycA<C8LR1> PMID:12756185
- Ets97D (Ets at 97D): Ets97D<902> PMID:8247539; Ets97D<tne-1> PMID:8247539
- eve (even skipped): eve<4>
- fj (four-jointed): fj<d1> PMID:11112323
- fs(2)mel3 (female sterile (2) maternal effect lethal 3): fs(2)mel3<3> (maternal effect)
- gcm (glial cells missing): gcm<ΔP1> PMID:11783993
- gt (giant): gt<hs.PC> PMID:1576969
- hry (hairy): hry<49> PMID:2612375
- Hsc70-4 (Heat shock protein 70 cognate 4): Hsc70-4<03550> (maternal effect) PMID:8978055
- kni (knirps): kni<2> PMID:3082519; kni<8> PMID:2904128; kni<11> PMID:3082519
- Ras85D (Ras oncogene at 85D): Ras85D<05703> PMID:8978043; Ras85D<e2F> PMID:8978043
- Rca1 (Regulator of cyclin A1): Rca1<03300> PMID:12756185
- run (runt): run<VP16.1-506.hs> PMID:9003784
- slp1 (sloppy paired 1): slp1<Δ34B> PMID:7926775
- slp2 (sloppy paired 2): slp2<Δ34B> PMID:7926775
- tll (tailless): tll<1> PMID:3080349
- Ubx (Ultrabithorax): Ubx<B.hs> (ectopic) PMID:10737765; Ubx<D.hs> (ectopic) PMID:10737765; Ubx<C.hs> (ectopic) PMID:10737765; 26 more

Further genes annotated to more specific terms (98):
- en (engrailed)
- mud (mushroom body defect)
- stau (staufen)
- exd (extradenticle)
- por (porcupine)
- vvl (ventral veins lacking)
- Dr (Drop)
- lncRNA:iab4 (long non-coding RNA:iab4)
- Pten (Phosphatase and tensin homolog)
- egh (egghead)
- wg (wingless)
- upd3 (unpaired 3)
- arm (armadillo)
- fs(2)mel2 (female sterile (2) maternal effect lethal 2)
- prd (paired)
- Gug (Grunge)
- kis (kismet)
- tin (tinman)
- vn (vein)
- drl (derailed)
- E(z) (Enhancer of zeste)
- ap (apterous)
- esc (extra sexcombs)
- drk (downstream of receptor kinase)
- ptc (patched)
- numb (numb)
- ato (atonal)
- tor (torso)
- pnt (pointed)
- bcd (bicoid)
- spi (spitz)
- hth (homothorax)
- cnc (cap-n-collar)
- rl (rolled)
- osk (oskar)
- pon (partner of numb)
- Acsl (Acyl-CoA synthetase long-chain)
- kn (knot)
- N (Notch)
- aos (argos)
- spdo (sanpodo)
- sxc (super sex combs)
- pum (pumilio)
- Sce (Sex combs extra)
- gsb (gooseberry)
- rib (ribbon)
- vls (valois)
- Tig (Tiggrin)
- htl (heartless)
- tkv (thickveins)
- hh (hedgehog)
- ftz (fushi tarazu)
- mys (myospheroid)
- Nrg (Neuroglian)
- D (Dichaete)
- vas (vasa)
- vah
- swa (swallow)
- sub (subito)
- cype (cyclope)
- oc (ocelliless)
- gsb-n (gooseberry-neuro)
- insc (inscuteable)
- Fas3 (Fasciclin 3)
- shi (shibire)
- pck (pickel)
- sgg (shaggy)
- Pc (Polycomb)
- lola (longitudinals lacking)
- Kr (Kruppel)
- rho (rhomboid)
- Ino80 (INO80 complex subunit)
- LanA (Laminin A)
- Stat92E (Signal-transducer and activator of transcription protein at 92E)
- dsh (dishevelled)
- Eb1 (Eb1)
- Prosbeta6 (Proteasome beta6 subunit)
- fs(2)mel4 (female sterile (2) maternal effect lethal 4)
- trx (trithorax)
- psq (pipsqueak)
- btd (buttonhead)
- nkd (naked cuticle)
- Scm (Sex comb on midleg)
- smo (smoothened)
- put (punt)
- Egfr (Epidermal growth factor receptor)
- alb (alberich)
- if (inflated)
- ab (abrupt)
- scw (screw)
- pdm2 (POU domain protein 2)
- nanos (nanos)
- tud (tudor)
- Pcl (Polycomblike)
- Sxl (Sex lethal)
- Sos (Son of sevenless)
- CtsL1 (Cathepsin L1)
- nub (nubbin)

Phenotype: abdominal segment 2
Second most anterior segment of the abdomen.
Identifier: FBbt:00000023
Parent terms: is a anterior abdominal segment
Child terms with annotated genes: embryonic abdominal segment 2 (29); larval abdominal segment 2 (79); adult abdominal segment 2 (16); abdominal 2 dorsal adult muscle precursor cell (1); abdominal 2 lateral adult muscle precursor cell (2); abdominal 2 ventral adult muscle precursor cell (1); abdominal 2 neuroblast NB3-5 (1); abdominal 2 neuroblast NB5-2 (1)
